protein serine/threonine/tyrosine kinase activity (GO:0004712)
Mus musculus, miEAA, GO Annotations indirect mature

microRNAs (34):
- mmu-miR-150-5p
- mmu-miR-758-3p
- mmu-miR-143-3p
- mmu-miR-883b-3p
- mmu-let-7b-5p
- mmu-miR-182-5p
- mmu-miR-214-3p
- mmu-miR-181a-5p
- mmu-miR-883a-3p
- mmu-miR-7a-5p
- mmu-miR-3473c
- mmu-miR-3572-3p
- mmu-miR-883a-5p
- mmu-miR-101a-3p
- mmu-miR-709
- mmu-miR-335-5p
- mmu-miR-335-3p
- mmu-miR-1936
- mmu-miR-26a-5p
- mmu-miR-669b-5p
- mmu-miR-203-3p
- mmu-miR-124-3p
- mmu-miR-342-5p
- mmu-miR-5101
- mmu-miR-29b-1-5p
- mmu-miR-1955-3p
- mmu-miR-136-5p
- mmu-miR-149-5p
- mmu-miR-324-3p
- mmu-miR-155-5p
- mmu-miR-362-5p
- mmu-miR-199a-3p
- mmu-miR-503-5p
- mmu-miR-1199-5p
